# Ganglioneuroma

Organism: Homo sapiens
Source: Human Phenotype Ontology gene annotations

A benign neoplasm that usually arises from the sympathetic trunk in the mediastinum, representing a tumor of the sympathetic nerve fibers arising from neural crest cells.

Genes with this phenotype in their diseases (11):
- ALK (ALK receptor tyrosine kinase): Ganglioneuroma (ORPHA:251992, obligate)
- ASCL1 (achaete-scute family bHLH transcription factor 1): Haddad syndrome (ORPHA:99803, occasional)
- BDNF (brain derived neurotrophic factor): Congenital central hypoventilation syndrome (ORPHA:661, occasional)
- EDN3 (endothelin 3): Congenital central hypoventilation syndrome (ORPHA:661, occasional)
- GDNF (glial cell derived neurotrophic factor): Congenital central hypoventilation syndrome (ORPHA:661, occasional)
- KIF1B (kinesin family member 1B): neuroblastoma, susceptibility to, 1 (OMIM:256700)
- LBX1 (ladybird homeobox 1): Congenital central hypoventilation syndrome (ORPHA:661, occasional)
- MYO1H (myosin IH): Congenital central hypoventilation syndrome (ORPHA:661, occasional)
- PHOX2B (paired like homeobox 2B): neuroblastoma, susceptibility to, 2 (OMIM:613013, 5%); Congenital central hypoventilation syndrome (ORPHA:661, occasional); Haddad syndrome (ORPHA:99803, occasional); 1 more
- PIK3CA (phosphatidylinositol-4,5-bisphosphate 3-kinase catalytic subunit alpha): CLAPO syndrome (ORPHA:168984, very rare)
- RET (ret proto-oncogene): multiple endocrine neoplasia type 2B (OMIM:162300); Haddad syndrome (ORPHA:99803, occasional)

Identifier: HP:0003005
Parent terms: is a Neoplasm of the autonomic nervous system
